# Abnormal Retina Layer Morphology MP:0003727

Organism: Mus musculus
Source: Enrichr library MGI Mammalian Phenotype Level 4 2024
Set type: genes associated with a phenotype
Resource: http://www.informatics.jax.org/

Genes (29):
Lyst, Nectin3, Pomgnt1, Elovl2, Uchl3, Map3k1, Sparc, Crx, Cfh, Pax2, Large1, Nectin1, Pdgfrb, Tlr4, Prph2, Otx2, Sirt1, Ints15, Agtpbp1, Adam9, Serpinc1, Rpl24, Rs1, Lrp5, Impg2,
Pitx2, Opa3, Cacna2d4, Rho
